mitochondrial DNA depletion syndrome 2
Rattus norvegicus, Alliance of Genome Resources disease annotations

A mitochondrial DNA depletion syndrome that is characterized by childhood onset of muscle weakness associated with depletion of mtDNA in skeletal muscle, and has material basis in autosomal recessive inheritance of homozygous or compound heterozygous mutation in the mitochondrial thymidine kinase gene on chromosome 16q21.

Identifier: DOID:0080120
Synonyms: mitochondrial DNA depletion myopathy, TK2-related; mitochondrial DNA depletion syndrome 2 (myopathic type); MTDPS2; TK2-related mitochondrial DNA depletion syndrome, myopathic form
Parent terms: is a autosomal recessive disease; is a Mitochondrial DNA Depletion Syndrome, Myopathic Form
Evidence codes: IEA electronic annotation

Associated genes (1):
- Tk2 (thymidine kinase 2): implicated via orthology, IEA based on TK2 (Hsa), Tk2 (Mmu)
